Organism: Mus musculus
Source: Enrichr library ChEA 2022
Set type: target genes near binding peaks of a transcription factor in ChIP experiments
Resource: https://maayanlab.cloud/chea3/

Genes (1486):
Aamp, Abca12, Abcb11, Abhd12, Abi2, Abl1, Abl2, Abo, Abtb2, Acadl, Acbd3, Acbd6, Accsl, Acmsd, Acss1, Actr1b, Actr3, Acvr1, Ada, Adam23, Adam33, Adamts4, Adamtsl2, Adcy10, Adipor1,
Adnp, Adora1, Adra1d, Adra2b, Adrm1, Aff3, Agap1, Agfg1, Ahctf1, Ahcy, Aif1l, Aim2, Akt3, Aldh9a1, Alkbh3, Alpi, Als2, Alx4, Angel2, Angpt4, Angptl1, Ankar, Ankmy1, Ankrd16, Ankrd23,
Ankrd39, Ankrd44, Ankrd45, Ano3, Ano7, Aox1, Ap1s3, Ap4e1, Apbb1ip, Apcs, Api5, Apip, Apoa2, Apobec4, Aqr, Arfgef1, Arhgap11a, Arhgap30, Arhgap40, Arhgef4, Arid5a, Arl4c, Arl5b, Arl8a, Armc3,
Armc9, Arpc2, Arpc5, Asb1, Asb17, Asb18, Asnsd1, Aspm, Ass1, Astn1, Asxl1, Atf2, Atf3, Atf6, Atg16l1, Atg4b, Atic, Atp1a1, Atp1a2, Atp1a4, Atp1b1, Atp2b4, Atp6v1g3, Atp6v1h, Atp8b4,
Atp9a, Atrn, Aven, Avp, Avpr1b, B3galt2, B3gat2, B3gnt7, B4galt3, B4galt5, Bag2, Banf2, Bard1, Barhl1, Batf3, Baz2b, Bbox1, Bcas1, Bcl2, Bcl2l1, Bcl2l11, Bdnf, Bend6, Bfsp1, Bhlhe23,
Bivm, Blcap, Blvra, Blzf1, Bmf, Bmp7, Bmpr2, Bok, Boll, Bpi, Bpnt1, Btbd3, Btg2, Bub1b, Bzw1, C1ql2, C1ql3, Cab39, Cacna1b, Cacna1e, Cacna1s, Cacnb2, Cacnb4, Cacybp, Cadm3,
Camk1g, Camsap1, Capn10, Capn2, Capn3, Capn8, Caprin1, Carf, Casp8, Casq1, Casq2, Cass4, Cat, Catsper2, Cbfa2t2, Cbln4, Ccdc121, Ccdc141, Ccdc148, Ccdc150, Ccdc18, Ccdc3, Ccdc32, Ccdc34, Ccdc39,
Ccdc73, Ccdc93, Ccl20, Ccna1, Ccndbp1, Ccnt2, Ccnyl1, Cd101, Cd244a, Cd247, Cd28, Cd302, Cd34, Cd44, Cd46, Cd48, Cd55, Cd82, Cd84, Cd93, Cdan1, Cdc42bpa, Cdc73, Cdh19, Cdh20,
Cdh22, Cdh26, Cdh4, Cdh7, Cdk15, Cdk18, Cdk5r2, Cdk5rap1, Cds2, Cenpf, Cenpl, Cep152, Cep350, Cercam, Cfc1, Cfh, Cfhr1, Cflar, Chac1, Chd6, Chgb, Chi3l1, Chia1, Chit1, Chml,
Chmp4b, Chpf, Chrna4, Chrnd, Chrng, Chst1, Chst10, Chst14, Ckap2l, Clasp1, Clca1, Cldn11, Clk1, Cnga3, Cnih3, Cnih4, Cnnm3, Cnnm4, Cnot12, Cnst, Cntn2, Cobll1, Col19a1, Col24a1, Col3a1,
Col4a3, Col4a4, Col5a1, Col5a2, Col9a1, Commd3, Commd7, Commd9, Copa, Cops2, Cops5, Cops7b, Cops8, Coq10b, Cox4i2, Cox5b, Cpa6, Cps1, Cpxm1, Cr1l, Crb1, Crb2, Creb1, Creg1, Creg2,
Crispld1, Crnkl1, Crnn, Crybb3, Cryga, Crygc, Crygd, Cse1l, Csf1, Csf3r, Csnk2a1, Cspp1, Csrnp3, Csrp1, Cst7, Cstf3, Ctcfl, Ctdspl2, Cth, Ctla4, Ctnnbl1, Ctnnd1, Ctse, Ctxn2, Cubn,
Cul3, Cxcr1, Cxcr2, Cxcr4, Cyb5r1, Cyp20a1, Cyp24a1, Cyp27a1, Cyp2u1, Dab2ip, Dapl1, Dars2, Dbi, Dcaf6, Dcaf8, Ddr2, Ddx18, Ddx31, Ddx59, Dedd, Cr2, Degs1, Dennd1a, Dennd1b, Depdc7,
Des, Dgkd, Dhx35, Dhx9, Dis3l2, Disp2, Dkk2, Dlgap3, Dlgap4, Dll4, Crp, Dnajb2, Dnajc1, Dnajc24, Dnajc5b, Dner, Dnm3, Dnmt3b, Dnpep, Dock10, Dok5, Dpm2, Dpp10, Dpt, Dram2,
Drc8, Dsel, Dst, Dstn, Dstyk, Dtd1, Dtl, Dtwd1, Duox1, Duox2, Dusp10, Dusp12, Dusp2, Dusp23, Dusp28, Dut, Dynlrb1, Dyrk3, Dytn, Ebf4, Ecel1, Echdc3, Edem3, Edn3, Eeig1,
Efhc1, Efhd1, Egf, Egfl7, Ehd4, Ehf, Lbp, Ehmt1, Eid1, Eif2ak4, Eif2d, Eif2s2, Eif3j1, Eif3m, Eif4e2, Eif4g3, Eif5b, Elf3, Elf5, Elk4, Elp4, Emilin3, En1, Enah, Epc2,
Epha4, Ephx1, Eps15, Erbb4, Ercc5, Esf1, Esrrg, Etnk2, Evx2, Exd1, Exo1, Ext2, Eya1, Eya2, F11r, F13b, F3, F5, Fabp4, Fahd2a, Fam110a, Fam117b, Fam124b, Fam135a, Fam163a,
Fam168b, Fam174a, Fam178b, Fam20b, Fam72a, Fam78a, Fam78b, Fam98b, Farp2, Farsb, Fastkd2, Fbln7, Fbn1, Fbxo28, Fbxo3, Fbxo36, Fbxw5, Fcamr, Fcer1a, Fcer1g, Fcgr2b, Fcrl6, Fcrla, Fcrlb, Fermt1,
Fev, Fgf7, Fhl2, Fibin, Fjx1, Flrt3, Fmn1, Fmn2, Fmnl2, Fmo1, Fmo2, Fmo3, Fmo4, Fmod, Fn1, Fnbp1, Foxa2, Frmd4a, Frmd5, Frrs1, Fshb, Fsip1, Fubp3, Fzd5, Fzd7,
G0s2, G6pc2, Gabrr1, Galk2, Gatm, Gbx2, Gcg, Gdap1, Rgs16, Gfra4, Ggt7, Ghrh, Gigyf2, Gin1, Glb1l, Gle1, Gli2, Glrx2, Gls, Glul, Gmppa, Gnas, Golt1a, Gorab, Gorasp2,
Gpa33, Gpat2, Gpatch2, Gpbar1, Gpc1, Gpcpd1, Gpd2, Gpr107, Gpr155, Gpr158, Gpr161, Gpr176, Gpr25, Gpr35, Gpr37l1, Gpr39, Gpr45, Gpr52, Gpr55, Gpsm1, Gpsm2, Grb14, Grem1, Grem2, Gss,
Gsta3, Gtf3c3, Gtf3c4, Gtsf1l, Gulp1, Hao1, Hat1, Haus2, Hck, Ppox, Hdac4, Hdlbp, Hdc, Hecw2, Hes6, Hey1, Hhat, Hibch, Hipk3, Hlx, Hmcn1, Hnmt, Hnrnpu, Hs2st1, Hs6st1,
Hsd11b1, Hsd17b12, Hsd17b7, Hsfy2, Hspa12b, Hspd1, Hspe1, Htr2b, Iars2, Ica1l, Icos, Idh1, Ier5, Ifi209, Ift54, Igfbp2, Igfbp5, Igsf3, Igsf8, Igsf9, Ihh, Ikbke, Ikzf2, Il10, Il15ra,
Il17a, Il17f, Il18r1, Il18rap, Il19, Il1b, Il1r1, Il1r2, Il1rl1, Il1rl2, Il2, Il20, Il24, Il2ra, Ildr2, Ilkap, Immp1l, Inhbb, Ino80, Ino80d, Inpp1, Inpp4a, Inpp5d, Insig2, Insm1,
Ints12, Ints7, Ipo9, Irf6, Irs1, Ism1, Itga4, Itga6, Itga8, Itih2, Itih5, Itln1, Itm2c, Itpka, Itpkb, Itpripl1, Ivd, Ivns1abp, Jag1, Jmjd7, Jph1, Jph2, Kcna4, Kcnb1, Kcnb2,
Kcne4, Kcng1, Kcnh1, Kcnip3, Kcnj10, Kcnj13, Kcnj3, Kcnj9, Kcnk15, Kcnk2, Kcnq5, Kcns1, Kcnt1, Kcnt2, Kctd18, Kctd3, Kdm5b, Kdsr, Khdrbs2, Kif14, Kif16b, Kif1a, Kif21b, Kif26b, Kif3b,
Kif5c, Kifap3, Kiss1, Klf7, Klhdc8a, Klhdc9, Klhl12, Klhl20, Klhl30, Kmo, Lactb2, Lad1, Lama5, Lamb3, Lamc1, Lamc2, Lancl1, Lax1, Lbr, Lcmt2, Lct, Ldlrad3, Lef1, Lefty1, Lefty2,
Lemd1, Lgr4, Lgr6, Lgsn, Lhx2, Lhx3, Lhx4, Lhx9, Lime1, Lin7c, Lin9, Lipt1, Lman2l, Lmbrd1, Lmo2, Lmod1, Lmx1a, Lmx1b, Lonrf2, Lpgat1, Lrba, Lrrc52, Lrrc57, Lrrfip1, Lrrn2,
Lrsam1, Ltk, Ly75, Ly9, Ly96, Lyg1, Lyg2, Lypd1, Lypla1, Lyplal1, Macrod2, Mael, Mafb, Mageb3, Magi3, Mal, Mall, Maml3, Manba, Manbal, Map1lc3a, Map4k4, Mapkapk2, Mapkbp1, Mapre1,
Marco, Mark1, Mars2, Mastl, Matn4, Lpcat4, Mc3r, Mcm3, Mcm6, Mcts2, Mdh1b, Mdm4, Med27, Mef2d, Meig1, Meis2, Mertk, Mettl13, Mettl8, Mff, Mfsd6, Mga, Mgat4a, Mgat5, Mgst3,
Mitd1, Mixl1, Mllt10, Mlph, Mmadhc, Mmp24, Mogat1, Mpp4, Mpped2, Mpz, Mpzl1, Mr1, Mrc1, Mreg, Mrpl15, Mrpl30, Mrpl44, Mrps14, Mrps2, Mrps26, Mrps5, Mrps9, Msc, Msrb2, Mstn,
Mtx2, Muc15, Mybl1, Mybl2, Mybph, Myef2, Myl1, Mylk2, Myo1b, Nmi, Myo3b, Myoc, Myog, Myt1, Nab1, Nacc2, Napb, Nat10, Nav1, Nbeal1, Ncaph, Ncf2, Nck2, Nckap1, Nckap5,
Ncoa2, Ncoa3, Ncoa5, Ncoa6, Ncs1, Ncstn, Ndrg3, Ndufa10, Ndufaf1, Ndufb3, Ndufs1, Ndufs2, Nebl, Nek2, Nek6, Nek7, Nenf, Neu2, Neurl3, Nfasc, Nfatc2, Nfe2l2, Ngef, Ngf, Nhej1,
Nhlh1, Nhlh2, Nhlrc3, Nif3l1, Ninl, Nit1, Nkx2-2, Nkx2-4, Nme7, Nmnat2, Nms, Nmur1, Nnat, Nop56, Nop58, Nos1ap, Notch1, Notch2, Noxa1, Npas2, Npbwr1, Npepl1, Nphs2, Npl, Nppc,
Nr1i3, Nr4a2, Nr5a2, Nr6a1, Nrarp, Nrp2, Nsfl1c, Nsl1, Ntng2, Ntsr1, Nuak2, Nucks1, Nuf2, Nup188, Nup214, Nup35, Nvl, Nxph2, Nxt1, Ogfrl1, Oip5, Ola1, Olfm1, Olfml2a, Olfml2b,
Olfml3, Opn3, Oprk1, Optc, Optn, Orm1, Otor, Otos, Otud1, Ovol2, Pabpc1l, Pak6, Palmd, Pam, Pamr1, Pappa2, Papss1, Paqr8, Pard3b, Pard6b, Parp1, Pask, Pax1, Pax3, Pax6,
Pax8, Pbx1, Pbx3, Pck1, Pcmtd1, Pcp4l1, Pcsk2, Pdc, Pdcd1, Pdcl3, Pde6d, Pde7a, Pdhx, Pdrg1, Pdss1, Pdyn, Pecr, Per2, Pex19, Pex5l, Pfdn2, Pfdn4, Pfkfb2, Pfkfb3, Pgap1,
Phf3, Phgr1, Phlda3, Phlpp1, Phyh, Pi15, Pid1, Pigc, Pigm, Pign, Pigr, Pik3c2b, Pikfyve, Pip4k2a, Pkhd1, Pkig, Pkp1, Pkp4, Pla2g4a, Pla2g4b, Pla2g4d, Pla2g4e, Pla2g4f, Pla2r1, Plcb1,
Plcb4, Plcd4, Plcg1, Plcl1, Pld5, Plekha6, Plekhb2, Plekhm3, Plk4, Plxdc2, Plxna2, Pm20d1, Pmepa1, Pms1, Pnpla7, Pogk, Polr1b, Polr3k, Pomt1, Pou2f1, Ppfia4, Ppih, Ppil3, Ppip5k1, Ppip5k2,
Ppp1r12b, Ppp1r15b, Ppp1r16b, Ppp2r5a, Ppp3ca, Prdm12, Prdm14, Prdx6, Prelp, Prex1, Prex2, Prg4, Prim2, Prkab2, Prkacb, Prkag3, Prkcq, Prkra, Prlh, Prnd, Prnp, Prok1, Prokr2, Prox1, Prpf6,
Prr5l, Prrg4, Prrx1, Prrx2, Psen2, Psmb7, Psmd1, Psmd14, Psmf1, Pter, Ptf1a, Ptger3, Ptges, Ptgis, Ptgs1, Ptgs2, Pth2r, Ptma, Ptp4a1, Ptpn1, Ptpn14, Ptpn18, Ptpn4, Ptpn7, Ptpra,
Ptprc, Ptprn, Tns1, Pycr2, Pygb, Qser1, Qsox1, Qsox2, Qtman, R3hdm1, R3hdml, Rab14, Rab17, Rab23, Rab3gap1, Rab3gap2, Rabgap1l, Rabif, Rag1, Rag2, Ralb, Ralgapa2, Ralgapb, Ralgps1, Ralgps2,
Raly, Ramp1, Rap1gap, Rapgef1, Rapgef4, Raph1, Rasal2, Rasgrp1, Rassf2, Rassf5, Rb1cc1, Rbbp5, Rbl1, Rbm17, Rbm18, Rbm38, Rbm44, Rbpjl, Rc3h1, Rcn1, Rcor3, Rcsd1, Rd3, Rdh10, Rem1,
Resp18, Rev1, Rfx8, Rgl1, Rgs1, Rgs13, Rgs18, Rgs2, Rgs20, Rgs4, Rgs5, Rgs7, Rgs8, Rhbdd1, Rims1, Rims4, Rin2, Rnasel, Rnf114, Rnf149, Rnf152, Rnf2, Rnf24, Sag, Rnpep,
Rnpepl1, Romo1, Rp1, Rpe, Rpe65, Rpf1, Rpl11, Rpl31, Rpl37a, Rpl7, Rpn2, Rprd1b, Rprm, Rps6kc1, Rrbp1, Rrp15, Rspo4, Rsu1, Rtel1, Rtf1, Rufy4, Rxfp1, Rxra, Rxrg, Ryr3,
Sack1c, Sack1d, Sall4, Samhd1, Sardh, Satb2, Scand1, Sccpdh, Scg2, Scg5, Schip1, Sclt1, Scly, Scn3a, Scrt2, Sctr, Scyl3, Sdcbp2, Sdccag8, Sdhc, Sec16a, Sec16b, Secisbp2l, Sel1l2, Sele,
Sell, Selp, Sema4c, Sema6d, Sephs1, Serpinb10, Serpinb11, Serpinb12, Serpinb13, Serpinb2, Serpinb5, Serpinb7, Serpinb8, Serpinc1, Serpine2, Sertad4, Sestd1, Setx, Sf3b1, Sfmbt2, Sft2d2, Sgk3, Sgms2, Sgpp2, Sh3bp4,
Sh3d19, Sh3glb2, Shc4, Shisa4, Sirpa, Sla2, Slamf1, Slamf6, Slamf7, Slamf8, Slamf9, Slc11a1, Slc12a1, Slc12a5, Slc12a6, Slc13a3, Slc16a1, Slc16a14, Slc19a2, Slc19a3, Slc1a2, Slc20a1, Slc23a2, Slc24a2, Slc24a3,
Slc24a5, Slc25a25, Slc26a9, Slc27a2, Slc28a2, Slc2a8, Slc30a1, Slc30a10, Slc30a4, Slc32a1, Slc35f5, Slc35h1, Slc39a10, Slc40a1, Slc41a1, Slc45a3, Slc4a11, Slc4a3, Slc5a12, Slc67a2, Slc9a2, Slc9a4, Slc9a8, Slco4a1, Slco4c1,
Slco5a1, Slpi, Smap1, Smarcal1, Smg7, Smox, Smyd2, Smyd3, Snai1, Snap25, Sned1, Snph, Snrpb, Snrpb2, Snrpe, Sntg1, Soat1, Sohlh2, Sord, Sox13, Sox17, Sox2, Sp100, Sp110, Sp3,
Spag16, Spata17, Spata3, Spats2l, Speg, Spen, Spg11, Sphkap, Spint1, Spocd1, Spopl, Spp2, Spred1, Spry1, Sptlc3, Src, Srgap2, Srp14, Srp9, Srrm1, Sstr4, St18, St6galnac5, St8sia4, St8sia6,
Stam, Stard7, Stat1, Stat4, Stau1, Stau2, Steap3, Stk11ip, Stk17b, Stk25, Stk35, Stk36, Stk39, Stk4, Stmn1, Stradb, Strc, Stx16, Stx6, Stxbp1, Sulf1, Sulf2, Sumo1, Sun5, Susd4,
Sycp2, Syt13, Syt14, Syt2, Syt6, Tada1, Tagln2, Tars2, Tasp1, Tatdn3, Tbc1d20, Tbc1d8, Tbx19, Tcea1, Tcf15, Tcfl5, Tcp11l1, Tdrd5, Teddm1a, Terf1, Tfb2m, Tgfb2, Tgfbrap1, Tgif2, Tgm2,
Tgm3, Tgm5, Tgm6, Tgm7, Thap4, Thbs1, Thsd7b, Timm17a, Tiprl, Tm4sf20, Tm9sf4, Tmbim1, Tmc2, Tmcc2, Tmco1, Tmeff2, Tmem131, Tmem14a, Tmem163, Tmem169, Tmem177, Tmem182, Tmem183a, Tmem185b, Tmem37,
Tmem62, Tmem63a, Tmem70, Tmem81, Tmem87a, Tmem87b, Tmem9, Tmx4, Tnfrsf11a, Tnfsf18, Tnfsf4, Tnn, Tnni1, Tnnt2, Tnp1, Tnr, Tomm40l, Top1, Tor1aip2, Tor3a, Tox2, Tpd52, Tpp2, Tpr, Tpx2,
Traf1, Traf2, Traf3ip3, Traf5, Traf6, Trak2, Tram1, Tram2, Trim2, Trim44, Trip12, Trpa1, Trpc4ap, Trpm7, Trpm8, Tsen15, Tsga10, Tshz2, Tsn, Tstd1, Ttbk2, Ttc34, Ttf1, Ttl, Ttll11,
Ttll4, Tubgcp4, Twist2, Txndc9, Tyro3, Tyw3, Uap1, Ubac1, Ube2f, Ube2t, Ube2v1, Ube2w, Ubr1, Ubxn10, Ubxn4, Uchl5, Uck2, Ufc1, Uggt1, Ugt1a10, Ugt1a5, Ugt1a9, Uhmk1, Unc50, Unc80,
Usf1, Ush2a, Usp21, Usp37, Usp40, Usp50, Usp6nl, Usp8, Uxs1, Vamp4, Vangl2, Vash2, Vav2, Vcpip1, Vil1, Vim, Vma22, Vps4b, Vsig8, Vstm2l, Vsx1, Vwc2l, Wdfy1, Wdr12, Wdr26,
Wdr5, Wdr64, Wdr75, Wnt10a, Wnt2b, Wnt6, Wt1, Xcl1, Xkr4, Xkr9, Xpr1, Rad51, Xrcc5, Xrn2, Yod1, Ywhab, Zap70, Zbed6, Zbp1, Zbtb34, Zbtb37, Zbtb41, Zbtb43, Zc3h11a, Zc3h15,
Zc3h6, Zc3h8, Zcchc2, Zdbf2, Zfand2b, Zfp64, Zfyve9, Zmym4, Zmynd8, Zranb3, Zzz3

Gene set: KLF4 18555785 Chip-Seq ESCs Mouse
Study: PMID:18555785
